Organism: Homo sapiens
Source: miEAA, miRTarBase mature

microRNAs (30):
hsa-miR-150-5p hsa-miR-153-5p hsa-miR-2116-3p hsa-miR-2682-5p hsa-miR-3163 hsa-miR-3180-5p hsa-miR-338-3p hsa-miR-34b-5p hsa-miR-3606-3p hsa-miR-3613-3p hsa-miR-3714 hsa-miR-3910 hsa-miR-4282 hsa-miR-4310 hsa-miR-449c-5p hsa-miR-4713-5p hsa-miR-513a-3p hsa-miR-513c-3p hsa-miR-514a-3p hsa-miR-514b-3p hsa-miR-520a-5p hsa-miR-525-5p hsa-miR-532-3p hsa-miR-548an hsa-miR-548au-3p
hsa-miR-584-3p hsa-miR-6867-3p hsa-miR-6878-3p hsa-miR-7157-5p hsa-miR-7977

microRNA set: ZNF582
